iron ion import into cell
Homo sapiens, Harmonizome dataset GO Biological Process Annotations 2015

The directed movement of iron ions from outside of a cell into the cytoplasmic compartment. This may occur via transport across the plasma membrane or via endocytosis. (Gene Ontology, GO_0097459)

Link: http://amigo.geneontology.org/amigo/term/GO:0097459
Set type: biological process

Genes (7):
STEAP2 HFE STEAP4 STEAP3 PICALM STEAP1 STEAP1B
